Organism: Homo sapiens
Source: Rat Genome Database disease ontology annotations (part 1 of 2)
Evidence codes: HEP high-throughput expression pattern; IAGP association of genotype and phenotype; IDA direct assay; IEP expression pattern; IMP mutant phenotype; ISO sequence orthology

Genes annotated directly (299):
- PFAS: IAGP from ClinVar; IEP PMID:6722784
- ATP13A2: IAGP from ClinVar; IAGP from ClinVar PMID:18414213
- CSF2: treatment, ISO PMID:10830715
- TSLIG3C: IAGP from ClinVar PMID:28492532
- RETREG1: IAGP from ClinVar PMID:25741868
- DCTN1: IAGP from ClinVar PMID:19506225
- LAMC1: IAGP from ClinVar; IAGP from ClinVar PMID:25741868
- DNAH9: IAGP from ClinVar PMID:25741868
- SLC22A5: IAGP from ClinVar PMID:18673259
- CHD1L: IAGP from ClinVar; IAGP from ClinVar PMID:28492532
- TCF3: IAGP from ClinVar PMID:25741868
- RUNX1: IAGP from ClinVar PMID:25741868
- EXO1: IAGP from ClinVar PMID:28492532
- NCOR1: IAGP from ClinVar PMID:25741868
- LRBA (LPS responsive beige-like anchor protein): IAGP from ClinVar; IAGP from ClinVar PMID:25741868
- ERCC2: IAGP from ClinVar PMID:15982307
- CEP63: IAGP from ClinVar PMID:18414213
- PIK3CA: IAGP from ClinVar PMID:15016963; IAGP PMID:17575153
- SRSF4: IEP PMID:9865741
- MIR155: treatment, IMP PMID:29535520
- BAZ2B: IAGP from ClinVar; IAGP from ClinVar PMID:28492532
- GSTK1: IEP PMID:30092668
- WRN: IAGP from ClinVar PMID:25741868
- COL4A2: IAGP from ClinVar PMID:25741868
- MAP2K7: IMP PMID:18436711
- DNAH1: IAGP from ClinVar; IAGP from ClinVar PMID:28492532
- PKP2: IAGP from ClinVar PMID:17041889
- RNF43: IAGP from ClinVar; IAGP from ClinVar PMID:25741868
- CHD4: ameliorates, IMP PMID:28486105
- ZFYVE26: IAGP from ClinVar PMID:25741868
- PPIB: IAGP from ClinVar PMID:25741868
- SERAC1: IAGP from ClinVar; IAGP from ClinVar PMID:25741868
- SETD2: IAGP from ClinVar PMID:25741868
- TMEM67: IAGP from ClinVar; IAGP from ClinVar PMID:18414213
- IFT81: IAGP from ClinVar; IAGP from ClinVar PMID:25741868
- APRT (adenine phosphoribosyltransferase): IAGP from ClinVar; IAGP from ClinVar PMID:25741868
- BAX: susceptibility, IAGP PMID:9020077
- DAXX: IEP PMID:16569639
- TOR1AIP1: IAGP from ClinVar; IAGP from ClinVar PMID:25741868
- SP110 (SP110 nuclear body protein): IAGP from ClinVar PMID:25741868
- C1QC (complement C1q C chain): IAGP from ClinVar PMID:25741868
- MMP2: IEP PMID:22419013
- PACS1: IAGP from ClinVar PMID:25741868
- AFG2A: IAGP from ClinVar PMID:25741868
- NDUFS4: IAGP from ClinVar; IAGP from ClinVar PMID:28492532
- SLC67A1: IAGP from ClinVar | ameliorates, IEP PMID:26196590
- CDC14A: IAGP from ClinVar PMID:24033266
- CD101: IAGP from ClinVar PMID:25741868
- LIAS: IAGP from ClinVar PMID:25741868
- KAT6A (lysine acetyltransferase 6A): IAGP from ClinVar PMID:28492532
- CDH23 (cadherin related 23): IAGP from ClinVar PMID:24033266
- ACTN4: IAGP from ClinVar; IAGP from ClinVar PMID:25741868
- ASXL1: IAGP from ClinVar PMID:28492532
- LAMB2: IAGP from ClinVar PMID:20556798
- ATP2A1: IAGP from ClinVar PMID:25741868
- GSTT1: IEP PMID:30092668
- AARS2: IAGP from ClinVar; IAGP from ClinVar PMID:25741868
- ITGA7: IAGP from ClinVar PMID:24033266; IAGP from ClinVar PMID:28492532
- DYNC2I2: IAGP from ClinVar PMID:28492532
- MED23: IAGP from ClinVar PMID:25741868
- TMEM126A: IAGP from ClinVar PMID:25741868
- SLC13A5: IAGP from ClinVar PMID:25741868
- CTNNB1: ISO PMID:16886601
- TRAPPC11: IAGP from ClinVar PMID:23830518
- LIG1: IAGP from ClinVar PMID:24033266
- THADA: IAGP from ClinVar; IAGP from ClinVar PMID:25741868
- PRKG1: IAGP from ClinVar PMID:25741868
- CSF1R: ameliorates, IMP PMID:32304779; ISO PMID:24898549; ISO PMID:29436396
- DGAT1: IAGP from ClinVar PMID:23114594
- RNASEH2C: IAGP from ClinVar PMID:25500883
- INVS: IAGP from ClinVar PMID:25741868
- MPZL2: IAGP from ClinVar PMID:25741868
- JAK2: ameliorates, IMP PMID:22050790 | treatment, IEP PMID:32504672
- NOS2: IEP PMID:22419013
- MLH1: IAGP from ClinVar PMID:08808596
- GUCY2C: IAGP from ClinVar; IAGP from ClinVar PMID:25741868
- XDH: IAGP from ClinVar; IAGP from ClinVar PMID:25741868
- COL7A1: IAGP from ClinVar; IAGP from ClinVar PMID:25741868
- EXT1: IAGP from ClinVar PMID:10679937
- RPGR: IAGP from ClinVar PMID:24033266
- SMC2: severity, IMP PMID:23095742
- ATRX: IAGP from ClinVar PMID:28492532
- AARS1: IAGP from ClinVar PMID:16199547; IAGP from ClinVar PMID:25741868
- FOXA1: IEP PMID:32839292
- STAT1: IAGP from ClinVar; IAGP PMID:22121102; IAGP from ClinVar PMID:28492532
- DOCK8: IAGP from ClinVar; IAGP from ClinVar PMID:24033266; IAGP from ClinVar PMID:28492532
- RNASEL: IAGP from ClinVar | severity, ISO PMID:23567782
- SBDS: IAGP from ClinVar PMID:12496757
- CACNA1D: disease progression, HEP PMID:29079724
- APC: IAGP from ClinVar; IAGP from ClinVar PMID:11247896; IAGP from ClinVar PMID:12357334; 2 more
- CLCN2: IAGP from ClinVar PMID:25741868
- MOCS1: IAGP from ClinVar PMID:28492532
- BRD2: IAGP from ClinVar; IAGP from ClinVar PMID:28492532
- NOX1: IAGP from ClinVar PMID:25741868
- COG2: IAGP from ClinVar; IAGP from ClinVar PMID:25741868
- SORD: IAGP from ClinVar PMID:25741868
- EGLN3: IAGP from ClinVar PMID:25741868
- GPT2 (glutamic--pyruvic transaminase 2): IAGP from ClinVar PMID:25741868
- HMGB1: ISO PMID:20616616
- NOTCH1: IAGP from ClinVar PMID:15472075
- PHGDH (phosphoglycerate dehydrogenase): IAGP from ClinVar PMID:25741868
- EEF2: IEP PMID:19360331
- FOSL2: IEP PMID:22419013
- CLTCL1: IAGP from ClinVar; IAGP from ClinVar PMID:22511880
- TNS2: IAGP from ClinVar PMID:28492532
- HK1: IAGP from ClinVar PMID:25741868
- MLPH: IAGP from ClinVar; IAGP from ClinVar PMID:28492532
- CCNF: IAGP from ClinVar PMID:25741868
- SPARC: IAGP from ClinVar PMID:25741868
- MVD (mevalonate diphosphate decarboxylase): IAGP from ClinVar PMID:25741868
- TMEM126B: IAGP from ClinVar PMID:17576681
- KIF26B: IAGP from ClinVar; IAGP from ClinVar PMID:25741868
- RAC1: IEP PMID:10597294 | treatment, IMP PMID:19561401
- FANCA: IAGP from ClinVar PMID:15643609
- OGDH: IAGP from ClinVar; IAGP from ClinVar PMID:28492532
- KANK1: IAGP from ClinVar; IAGP from ClinVar PMID:25741868
- SRSF5: IEP PMID:9865741
- TGFB1: disease progression, IMP PMID:9019169
- ABHD5: IMP PMID:30842415 | disease progression, IEP PMID:30842415
- AKAP9: IAGP from ClinVar PMID:25741868
- GNPAT: IAGP from ClinVar PMID:25741868; IAGP from ClinVar PMID:28492532
- PTGS1: IAGP from ClinVar PMID:25741868
- OGT: IAGP from ClinVar PMID:28492532
- RNASET2: IAGP from ClinVar; IMP PMID:30842415
- STAT5B: IAGP PMID:22121102
- MSH6: IAGP from ClinVar PMID:23047549; IAGP from ClinVar PMID:25741868
- NFATC1: IAGP from ClinVar PMID:25741868
- TBXAS1: IAGP from ClinVar PMID:25741868
- TBK1: IAGP from ClinVar; IAGP from ClinVar PMID:25741868
- COL1A1 (collagen type I alpha 1 chain): IAGP from ClinVar; IAGP from ClinVar PMID:16879195
- POLR3A: IAGP from ClinVar PMID:25741868
- WNK4: IAGP from ClinVar PMID:25741868
- VPS13B: IAGP from ClinVar PMID:16648375; IAGP from ClinVar PMID:19006247
- ANKRD11: IAGP from ClinVar PMID:25741868
- ACAD9: IAGP from ClinVar; IAGP from ClinVar PMID:25741868
- ACOT9 (acyl-CoA thioesterase 9): IAGP from ClinVar PMID:25741868
- DNAJB11: IAGP from ClinVar PMID:25741868
- PEX16: IAGP from ClinVar; IAGP from ClinVar PMID:28492532
- CEP164: IAGP from ClinVar PMID:25741868
- CASP10: IAGP from ClinVar PMID:25741868
- NOTCH3: IAGP from ClinVar PMID:25741868
- POLD1: IAGP from ClinVar; IAGP from ClinVar PMID:17576681
- CFAP418: IAGP from ClinVar PMID:28492532
- COG6: IAGP from ClinVar PMID:28492532
- TBCK: IAGP from ClinVar PMID:16199547
- LYST: IAGP from ClinVar PMID:25741868
- UBR5: IAGP from ClinVar | ameliorates, IMP PMID:29296225 | severity, IMP PMID:28856538
- TP73: HEP PMID:30420492
- ADAMTS10: IAGP from ClinVar; IAGP from ClinVar PMID:25741868
- TP53: IAGP from ClinVar; IAGP from ClinVar PMID:11793474; IAGP from ClinVar PMID:12826609
- ZFYVE27: IAGP from ClinVar PMID:16826525
- GATA1: IMP PMID:31069596
- ACO2: IAGP from ClinVar PMID:25741868
- BCL2: treatment, IEP PMID:32504672
- CRB1: IAGP from ClinVar PMID:25097241
- GSTP1: IEP PMID:30092668
- NDUFS1: IAGP from ClinVar; IAGP from ClinVar PMID:25741868
- PIGG: IAGP from ClinVar PMID:16199547
- TTN: IAGP from ClinVar PMID:23861362
- CDH2: IAGP from ClinVar PMID:25741868
- NEB (nebulin): IAGP from ClinVar; IAGP from ClinVar PMID:25203624
- IL21: treatment, ISO PMID:17695518
- POR: IAGP from ClinVar PMID:28492532
- SYT2 (synaptotagmin 2): IAGP from ClinVar PMID:25741868
- SEC24D: IAGP from ClinVar PMID:25741868
- EP300 (EP300 lysine acetyltransferase): IAGP from ClinVar; IAGP from ClinVar PMID:15706485
- SPINK1: IAGP from ClinVar PMID:10691414
- RAB3GAP2: IAGP from ClinVar; IAGP from ClinVar PMID:25741868
- MAPK1: IDA PMID:24691442
- PHKA1: IAGP from ClinVar PMID:25741868
- DSCAML1: IAGP from ClinVar PMID:25741868
- NARS2: IAGP from ClinVar PMID:25741868
- PNKP: IAGP from ClinVar PMID:20118933
- OTOF: IAGP from ClinVar PMID:19250381
- NEXN: IAGP from ClinVar PMID:17576681
- TALDO1: IAGP from ClinVar PMID:25741868
- VPS45: IAGP from ClinVar PMID:25741868
- FREM1 (FRAS1 related extracellular matrix 1): IAGP from ClinVar; IAGP from ClinVar PMID:25741868
- STAT3: IAGP from ClinVar; IAGP PMID:22121102 | treatment, IEP PMID:32504672
- ARSL: IAGP from ClinVar; IAGP from ClinVar PMID:25741868
- SOS2: IAGP from ClinVar PMID:25741868
- PDGFRB: IAGP from ClinVar PMID:25741868
- MGMT: ISO PMID:16886601
- PLCG2: IAGP from ClinVar PMID:25741868; IAGP from ClinVar PMID:28492532
- ALDH18A1: IAGP from ClinVar PMID:17576681
- NBEA: IAGP from ClinVar; IAGP from ClinVar PMID:25741868
- CCDC88C: IAGP from ClinVar PMID:18414213
- FRAS1 (Fraser extracellular matrix complex subunit 1): IAGP from ClinVar; IAGP from ClinVar PMID:25741868
- HMGCS2: IAGP from ClinVar PMID:16199547
- PCSK5 (proprotein convertase subtilisin/kexin type 5): IAGP from ClinVar; IEP PMID:19737405
- PHKA2 (phosphorylase kinase regulatory subunit alpha 2): IAGP from ClinVar PMID:17689125
- SYNE1: IAGP from ClinVar; IAGP from ClinVar PMID:25741868
- CDK5RAP2: IAGP from ClinVar PMID:18414213
- CALR: IAGP from ClinVar; ISO PMID:18812201
- RAB3GAP1: IAGP from ClinVar PMID:25741868
- LAMA5: IAGP from ClinVar; IAGP from ClinVar PMID:25741868
- NPC1: IAGP from ClinVar PMID:25741868
- PIGA: IAGP from ClinVar PMID:10087994
- CACNA1H: IAGP from ClinVar PMID:25741868
- KDM6A: IAGP from ClinVar PMID:28492532; IDA PMID:33174323
- TUBGCP4: IAGP from ClinVar PMID:28492532
- P3H1: IAGP from ClinVar PMID:25741868
- CASZ1: IAGP from ClinVar PMID:25741868
- NAIP: exacerbates, HEP PMID:31964418
- NDUFV3: IAGP from ClinVar PMID:24033266
- DPYD: IAGP from ClinVar; IAGP from ClinVar PMID:10071185
- COL4A1: IAGP from ClinVar PMID:22522439; IAGP from ClinVar PMID:25741868
- TET2: IEP PMID:31057717
- RUBCN: IAGP from ClinVar PMID:25741868
- FH: IAGP from ClinVar PMID:16972175
- PIK3R3: treatment, IDA PMID:24632606
- CSDE1: IAGP from ClinVar PMID:28492532
- NDUFA9: IAGP from ClinVar PMID:28492532
- PHYH: IAGP from ClinVar PMID:14974078
- ARID1A: disease progression, HEP PMID:26980037
- NUP205: IAGP from ClinVar PMID:25741868
- PLA2G4A (phospholipase A2 group IVA): IAGP from ClinVar PMID:25741868
- LAMA3: IAGP from ClinVar; IAGP from ClinVar PMID:28492532
- CACNA1F: IAGP from ClinVar; IAGP from ClinVar PMID:11281458
- SRC: ameliorates, IMP PMID:21282564
- CHD2: IAGP from ClinVar; IAGP from ClinVar PMID:28492532
- MARS1: IAGP from ClinVar PMID:25741868
- TERT (telomerase reverse transcriptase): IAGP from ClinVar | treatment, ISO PMID:19903903
- MMP9: IEP PMID:22419013
- IPO8: IAGP from ClinVar; IAGP from ClinVar PMID:25741868
- DUOX2: IAGP from ClinVar PMID:12110737
- DEPDC5: IAGP from ClinVar; IAGP from ClinVar PMID:25741868
- STAT5A: IAGP from ClinVar; IAGP PMID:22121102
- FIG4: IAGP from ClinVar; IAGP from ClinVar PMID:25741868
- LSS: IAGP from ClinVar; IAGP from ClinVar PMID:25741868
- MSR1 (macrophage scavenger receptor 1): IAGP from ClinVar PMID:26046366
- DMXL2: IAGP from ClinVar PMID:28492532
- POLE: IAGP from ClinVar PMID:25741868
- ZCCHC8: IAGP from ClinVar PMID:25741868
- SRSF6: IEP PMID:9865741
- IL17RC: IAGP from ClinVar PMID:25741868
- AP4M1: IAGP from ClinVar PMID:25741868
- DOCK6: IAGP from ClinVar; IAGP from ClinVar PMID:25741868
- STAT6: IAGP PMID:22121102
- SLC6A8: IAGP from ClinVar PMID:28492532
- IFT172 (intraflagellar transport 172): IAGP from ClinVar PMID:25741868
- CA12: IAGP from ClinVar PMID:25741868 | disease progression, IEP PMID:35847888
- C3: IAGP from ClinVar; IAGP from ClinVar PMID:25741868
- EIF2B3: IAGP from ClinVar; IAGP from ClinVar PMID:25741868
- MAPK3: IDA PMID:24691442
- BRWD3: IAGP from ClinVar PMID:25741868
- SIK1: IAGP from ClinVar PMID:25741868
- MYH14: IAGP from ClinVar PMID:24033266
- GSTO1: IEP PMID:30092668
- NOTCH2: IAGP from ClinVar; IAGP from ClinVar PMID:25741868
- ELAC2: IAGP from ClinVar; IAGP from ClinVar PMID:28492532
- CARS2: IAGP from ClinVar PMID:25741868
- SPTAN1 (spectrin alpha, non-erythrocytic 1): IAGP from ClinVar; IAGP from ClinVar PMID:25741868
- PPP2R1A: IAGP from ClinVar PMID:25741868
- DMD: IAGP from ClinVar PMID:18583217
- VEGFC: ISO PMID:18424890
- RB1: IAGP from ClinVar PMID:10991691
- NPR2: IAGP from ClinVar PMID:28492532
- RANBP2: IAGP from ClinVar; IAGP from ClinVar PMID:28492532
- AGRN: IAGP from ClinVar PMID:25741868
- DIAPH3: IAGP from ClinVar PMID:28492532
- CD8A: IAGP from ClinVar PMID:17576681
- SERPINA1: IAGP from ClinVar PMID:24033266
- LOX (lysyl oxidase): ameliorates, IMP PMID:21282564
- VWF (von Willebrand factor): IAGP from ClinVar PMID:17190853
- NEDD4L: IAGP from ClinVar PMID:16199547
- PALB2: IAGP from ClinVar PMID:17200668
- GBF1: IAGP from ClinVar; IAGP from ClinVar PMID:25741868
- FOSL1: IEP PMID:22419013
- DSE: IAGP from ClinVar PMID:25741868
- MIR645: severity, IEP PMID:28504690
- IFT74: IAGP from ClinVar PMID:28492532
- MTMR2: IAGP from ClinVar PMID:25741868
- TNXB: IAGP from ClinVar PMID:25741868; IAGP from ClinVar PMID:28492532
- F12: IAGP from ClinVar PMID:17576681
- ANXA7: IEP PMID:17708571
- C2CD3: IAGP from ClinVar PMID:25741868
- MYD88: exacerbates, IMP PMID:18538140
- BTK (Bruton tyrosine kinase): HEP PMID:31402962
- CYP24A1: HEP PMID:33791222; IEP PMID:27793774
- COL9A3: IAGP from ClinVar PMID:25741868
- NSMF: IAGP from ClinVar PMID:25741868
- HOGA1 (4-hydroxy-2-oxoglutarate aldolase 1): IAGP from ClinVar PMID:17576681
- HAL: IAGP from ClinVar PMID:28492532
- DIAPH1: IAGP from ClinVar PMID:24033266; IAGP from ClinVar PMID:25741868; IAGP from ClinVar PMID:28492532
- RNASEH1: IAGP from ClinVar PMID:25741868
- MFN2: IAGP from ClinVar; IAGP from ClinVar PMID:16043786
- KIF14: IAGP from ClinVar PMID:28492532
- PACS2: IAGP from ClinVar; IAGP from ClinVar PMID:25741868
- FECH: IEP PMID:28075030
- PTPRO: IAGP from ClinVar PMID:25741868
- CLPB: IAGP from ClinVar PMID:25741868
- CFI: IAGP from ClinVar PMID:17576681
- TRAPPC9: IAGP from ClinVar PMID:25741868
- TRAK1 (trafficking kinesin protein 1): IAGP from ClinVar PMID:28492532
- AR: IAGP from ClinVar PMID:25741868
- SLC17A5: IAGP from ClinVar PMID:25741868
- SMCHD1: IAGP from ClinVar; IAGP from ClinVar PMID:25741868
- SZT2: IAGP from ClinVar PMID:25741868

Genes annotated directly: IAGP from ClinVar (2865):
VPS39 PKN1 BZW1 DCBLD2 GUF1 HMCN1 MAGIX RNF167 ASB2 DDX52 SIRT3 UHRF1 ITPR2 TNN CARMIL2 SMG5 EDC4 NUP93 CHI3L1 TMEM87A LNX1 SMIM19 MUC17 UBA3 XPO4
DSEL EXOSC10 LTBP4 LYN WDR76 CEP295 NCAPG MRPS27 NMD3 NCKAP5 ARHGAP33 DENND2A FMNL2 LRRN1 ELK1 TEX10 MAEA MON2 CACTIN DYNC2I1 DROSHA PDIA4 MXRA8 ID3 TFB2M
AFDN ABCA3 PTPRR ELF3 ARID2 GYG2 FBLN2 RPN1 SEPTIN9 PDLIM1 TULP3 ATP10A QTRT2 RBM28 CAMSAP2 IFRD1 PIGZ PHKB GNL1 L3MBTL2 IL20RA SUGT1 ANO10 KIAA0319 MYCBP2
MRS2 DCLRE1C CNOT8 THEMIS DHX16 CD3D PKD2 CRACDL DCHS2 MAP2K4 XPR1 DZIP3 NIPAL1 TTLL5 LBR RCOR1 SIRT2 NIPSNAP3A ASAH1 YEATS2 ZNF609 B3GLCT SLC35B1 BCS1L MBD1
UBA1 MTUS1 TTC39B TMEM14C DSC2 DNTTIP1 GNL2 RIOX2 KMT2A OPHN1 PSMD9 ZNF777 TNRC18 TG TNRC6B PLCB3 NUFIP1 UBE2H TMED5 ZNF276 RREB1 TNFRSF25 EEPD1 MED27 SPATC1L
CREB3L2 NXF2B PDS5A CCDC28A ORC3 TAF2 KIF23 ANGPT1 BRSK1 PANK3 TMEM87B IFTAP EPS8L3 NAT10 PUS7 HELQ ERMP1 GABRB1 SELENOI CLIP1 SATB2 TNKS2 CD99 LYG1 HOXA3
NEDD9 TUBA4A ABHD4 RARG VAPA EXOC3L1 CPZ GSDMA ZAP70 TNC MIIP NFIA SKAP1 CREB3 NRP1 DCTN3 GDA BMPR2 ACTR2 BARD1 WDR44 NCAPD3 TEAD2 CTSK GHITM
AHCYL2 PYCR3 LGALS8 SEPSECS CDH3 DRAP1 ORC1 MTBP NLRC3 MICALL2 USH1C KRT9 NBEAL2 ADAMTS7 ATP7B SLAIN1 ATXN3 COPS2 IL3RA UNC5B PDCD7 RARS2 GPT CCDC149 ZFAND2A
BACE2 ATP2C1 FBN3 XRCC5 CD44 CHMP4C MICB CCNL1 WDFY4 ACTR6 CBLC CPNE2 TENM2 CD226 ACAA1 LATS1 PELI1 LARP1 GGH SLC35D4 PSTPIP1 EAF1 MTA2 KMT2D GPAT3
MAP2K6 TAC4 SEMA4A OLFML3 MIMS1 ANKRD40 ELN FHOD3 DOCK4 BBX SLC41A1 ZNF772 MIPEP MAGT1 PARVB C19orf53 ERN2 ICA1L ACO1 TTC22 REC8 FDFT1 ZMYND19 CDC5L GATAD2A
CEMIP2 UTP4 HNRNPA3 CCDC83 ERG28 ABCA12 LCN10 HTRA1 METTL23 MEF2A MFAP4 ATF3 GLUL MRM3 CBFA2T3 ITK CDH19 RCSD1 SSUH2 EIF4A2 SLC25A39 NIT2 MSLN SCAP EMSY

Disease: colon adenocarcinoma
A colon carcinoma that derives from epithelial cells of glandular origin.
Identifier: DOID:234
Synonyms: adenocarcinoma of colon; adenocarcinoma of the colon; colonic adenocarcinoma
Parent terms: is a colorectal adenocarcinoma; is a large intestine adenocarcinoma; is a colon carcinoma
Child terms with annotated genes: colon signet ring adenocarcinoma (1)
